Organism: Homo sapiens
Source: Enrichr library Virus-Host PPI P-HIPSTer 2020
Set type: human proteins that interact, or are predicted to interact, with a virus or viral protein
Resource: http://phipster.org/

Genes (20):
- KATNAL1 (katanin catalytic subunit A1 like 1)
- BRCA1 (BRCA1 DNA repair associated)
- TERF1 (telomeric repeat binding factor 1)
- TERF2 (telomeric repeat binding factor 2)
- GRB2 (growth factor receptor bound protein 2)
- SRC (SRC proto-oncogene, non-receptor tyrosine kinase)
- BCS1L (BCS1 ubiquinol-cytochrome c reductase complex chaperone)
- VCP (valosin containing protein)
- STAT3 (signal transducer and activator of transcription 3)
- PCNA (proliferating cell nuclear antigen)
- TK1 (thymidine kinase 1)
- FN1 (fibronectin 1)
- ATM (ATM serine/threonine kinase)
- UBD (ubiquitin like modifier D)
- RAD23B (RAD23 nucleotide excision repair protein B)
- UBC (ubiquitin C)
- STAT1 (signal transducer and activator of transcription 1)
- PSMC4 (proteasome 26S subunit, ATPase 4)
- PAICS (phosphoribosylaminoimidazole carboxylase and phosphoribosylaminoimidazolesuccinocarboxamide synthase)
- TAP2 (transporter 2, ATP binding cassette subfamily B member)

Set: Coxsackievirus A8 2C protein
